Set: Human rhinovirus A53 1D (VP1)
Species: Homo sapiens
Database: Enrichr library Virus-Host PPI P-HIPSTer 2020
Set type: human proteins that interact, or are predicted to interact, with a virus or viral protein
Resource: http://phipster.org/

Genes (30):
YWHAZ, BAG3, VARS1, SRC, FN1, PFAS, YWHAB, HSPA5, SUMO2, NPM1, FASLG, CD8A, CSNK2A1, LILRB1, BRCA1, YWHAQ, STAT1, VCAM1, YWHAE, GRB2, ATM, ICAM1, YWHAG, EZR, SFN,
EP300, STAT3, SRPK2, YWHAH, CUL1
